GO term: ribonuclease H2 complex
Species: Aspergillus nidulans FGSC A4
Database: Gene Ontology annotations
Description: A protein complex that possesses ribonuclease H activity, in which the catalytic subunit is a member of the RNase H2 (or HII) class. For example, in Saccharomyces the complex contains Rnh201p, Rnh202p and Rnh203p.
Identifier: GO:0032299
Synonyms: RNase H2 complex
Parent terms: is a intracellular protein-containing complex; is a catalytic complex
Aspect: cellular component
Evidence codes: IBA biological aspect of ancestor; IEA electronic annotation

Genes annotated directly (3):
- ANIA_04958 (uncharacterized protein): part of, IBA; IEA
- ANIA_05114 (ribonuclease H2 catalytic subunit RNH201): part of, IBA
- ANIA_07493 (ribonuclease H2 subunit C): part of, IEA
